negative regulation of primary miRNA processing (GO:2000635)
Homo sapiens, miEAA, GO Annotations indirect mature

microRNAs (149):
hsa-miR-4684-5p hsa-miR-548n hsa-miR-2681-5p hsa-miR-1537-5p hsa-miR-203a-3p hsa-miR-29b-3p hsa-miR-410-5p hsa-miR-340-5p hsa-miR-26a-5p hsa-miR-500b-3p hsa-miR-106b-5p hsa-miR-1234-3p hsa-miR-323a-5p hsa-miR-125b-5p hsa-let-7f-5p hsa-miR-6885-3p hsa-miR-4270 hsa-miR-5681a hsa-miR-1-3p hsa-miR-874-3p hsa-miR-6871-3p hsa-miR-1178-3p hsa-miR-6076 hsa-miR-98-5p hsa-miR-17-5p
hsa-miR-5692c hsa-miR-6872-3p hsa-miR-205-3p hsa-miR-374b-5p hsa-miR-155-5p hsa-miR-876-3p hsa-miR-6807-5p hsa-miR-4999-5p hsa-let-7b-5p hsa-miR-148a-3p hsa-miR-8070 hsa-miR-9-5p hsa-miR-371b-3p hsa-miR-140-5p hsa-miR-6831-5p hsa-miR-6762-3p hsa-miR-142-3p hsa-miR-618 hsa-miR-6875-3p hsa-miR-106a-5p hsa-miR-20a-5p hsa-miR-335-5p hsa-miR-125a-3p hsa-miR-125a-5p hsa-miR-6833-3p
hsa-miR-576-3p hsa-miR-15b-5p hsa-miR-3529-5p hsa-miR-30c-5p hsa-miR-130b-3p hsa-miR-107 hsa-let-7d-5p hsa-miR-365b-5p hsa-miR-6760-5p hsa-miR-4720-3p hsa-miR-877-3p hsa-miR-451a hsa-miR-519d-3p hsa-miR-7113-5p hsa-miR-369-3p hsa-miR-30a-5p hsa-miR-337-3p hsa-miR-196a-5p hsa-miR-4438 hsa-miR-4797-5p hsa-miR-21-3p hsa-miR-20b-5p hsa-miR-651-3p hsa-miR-100-5p hsa-miR-563
hsa-miR-519a-3p hsa-miR-365a-3p hsa-miR-21-5p hsa-miR-6878-5p hsa-miR-4441 hsa-let-7e-5p hsa-miR-5681b hsa-miR-124-3p hsa-miR-223-3p hsa-miR-4795-5p hsa-miR-6789-3p hsa-miR-1277-5p hsa-miR-4666b hsa-miR-6845-3p hsa-miR-8052 hsa-miR-23a-3p hsa-miR-5581-3p hsa-miR-101-3p hsa-miR-4538 hsa-miR-146a-5p hsa-miR-6809-3p hsa-miR-30e-5p hsa-miR-3199 hsa-miR-7158-5p hsa-miR-146b-5p
hsa-miR-3163 hsa-miR-4685-5p hsa-miR-375-3p hsa-miR-922 hsa-miR-181a-5p hsa-miR-190a-3p hsa-miR-136-5p hsa-miR-6797-3p hsa-miR-520c-3p hsa-miR-6837-5p hsa-let-7c-5p hsa-miR-30d-5p hsa-miR-410-3p hsa-miR-151a-3p hsa-miR-4536-5p hsa-miR-92a-3p hsa-miR-138-2-3p hsa-miR-544a hsa-miR-484 hsa-miR-6754-5p hsa-miR-200a-3p hsa-miR-379-5p hsa-miR-30b-5p hsa-miR-4804-3p hsa-miR-5011-3p
hsa-miR-4778-3p hsa-miR-498-5p hsa-miR-1181 hsa-miR-7151-3p hsa-miR-4718 hsa-miR-6083 hsa-let-7a-5p hsa-miR-4453 hsa-miR-1288-5p hsa-miR-124-5p hsa-miR-4516 hsa-miR-365a-5p hsa-miR-5692b hsa-miR-93-5p hsa-miR-7110-3p hsa-miR-374a-5p hsa-miR-3133 hsa-miR-323a-3p hsa-miR-4768-5p hsa-miR-450b-5p hsa-miR-380-5p hsa-miR-29b-1-5p hsa-miR-149-5p hsa-miR-3927-3p
